6-AMINONICOTINAMIDE
Homo sapiens, Harmonizome dataset DGIdb Drug Targets 2026

A monocarboxylic acid amide resulting from the formal condensation of the carboxy group of 6-aminonicotinic acid with ammonia. An inhibitor of the NADP(+)-dependent enzyme, 6-phosphogluconate dehydrogenase, it interferes with glycolysis, resulting in ATP depletion and synergizes with DNA-crosslinking chemotherapy drugs, such as cisplatin, in killing cancer cells. (Chemical Entities of Biological Interest Ontology, CHEBI_74514)

Link: https://dgidb.org/results?searchType=drug&searchTerms=6-AMINONICOTINAMIDE
Set type: drug
Association: protein-drug associations by data aggregation and curation
Measurement: association by data aggregation

Genes (5):
- GPI (glucose-6-phosphate isomerase)
- TRH (thyrotropin releasing hormone)
- MT1H (metallothionein 1H)
- ACHE (acetylcholinesterase (Yt blood group))
- IDH1 (isocitrate dehydrogenase (NADP(+)) 1)
